# vulval development (GO:0040025)

Organism: Caenorhabditis elegans
Source: WormEnrichr library GO Biological Process GeneRIF
Set type: genes linked to the term through PubMed papers that mention both

Genes (146):
acn-1 aff-1 agef-1 air-1 arf-5 bam-2 bar-1 bed-3 cam-1 cdc-14 cdc-42 cdk-8 cdt-1 cdt-2 ced-3 ced-4 ceh-20 cgr-1 cpg-1 cpg-2 crp-1 cul-4 cwn-1 daf-16 daf-18
daf-19 ddb-1 efl-1 egl-13 egl-17 egl-18 egl-20 egl-26 egl-30 egl-38 egl-43 egl-46 elt-1 elt-6 eps-8 F31E3.2 fbf-1 fbf-2 fib-1 fos-1 gar-3 gck-3 gdi-1 gla-3 glp-1
ham-3 hda-1 him-8 hlh-28 hlh-29 hlh-8 hpl-1 hpl-2 ina-1 jun-1 klp-6 lag-1 lag-2 let-23 let-418 let-653 let-7 lin-1 lin-11 lin-12 lin-13 lin-14 lin-15A lin-17 lin-18
lin-26 lin-28 lin-3 lin-35 lin-39 lin-41 lin-42 lin-56 lin-61 lin-8 madd-2 mat-3 mep-1 met-1 met-2 mett-10 mib-1 mig-32 mig-5 mir-61 mir-79 mls-1 mom-2 mrg-1 mys-2
ncl-1 ndk-1 nhr-25 nhr-67 osm-11 par-1 pat-2 pax-3 peb-1 plx-1 pop-1 pst-1 pst-2 puf-8 rab-7 rack-1 rbr-2 riok-1 rnf-1 rom-1 rps-14 scc-3 sdn-1 sel-2 sem-4
somi-1 sos-1 spr-1 sptf-3 sumv-1 sur-2 swsn-2.2 syg-1 tra-1 txdc-9 ubc-18 unc-101 unc-37 unc-40 unc-6 unc-62 vab-23 vav-1 vps-52 vrk-1 zmp-2
